ALPK1 (alpha kinase 1)
Homo sapiens, KEA3, ARCHS4.coexp library

Content: genes co-expressed with the kinase across public RNA-seq samples

Co-expressed genes (300):
ZNF670-ZNF695, NAIP, FCRL5, EFCAB3, GNRHR2, BTBD19, DOCK8, MMP25, HLA-V, CCDC144A, ALOX5, CARD8, NLRC4, CYP4F3, FPR2, CCDC30, HCG27, CFAP69, NLRP12, HCLS1, MBD5, PTPRJ, SIRPB2, FMNL1, SELL,
HTN3, HLA-L, ASB4, ZNF780A, CLEC4E, EFCAB6, DDX60L, SIGLEC10, GLIPR1L2, DDHD1, ERVW-1, ZNF19, NFAM1, SORL1, ADGRE2, SZT2, MEFV, ALG11, STK33, ATP10B, CCDC125, MYORG, PUS7L, CFP, RNASEL,
SLC24A4, GCA, SIGLEC5, CYSLTR1, JAML, ADAM32, UTS2B, PLXNC1, CLEC7A, ATP9B, TCAF2, WDPCP, TLR6, MORC4, NAMPT, FSIP2, SSH2, MYO1F, HTRA4, RIPOR2, WIPF1, NCF1B, CYP3A5, RDH16, ZNF562,
SRD5A1, TLR2, P2RY13, POU5F2, CLN5, PADI4, R3HDM4, TRANK1, GSTO2, GADL1, SIGLEC14, IL6R, MNDA, NXNL2, CXCR1, RPS6KA5, EFCAB12, TRAPPC3L, FRK, REL, UNC80, CFLAR, RPAP2, CCDC88B, NHSL2,
LYN, KLRD1, C5AR1, PEAK1, ATG16L2, AKNA, NCF4, TCTN1, APOL4, FAM228B, NCF2, CFAP54, FBXO15, GOLGA2P5, LDHAL6CP, ZNF519, GMIP, ADGRE5, ATXN3, FCGR1BP, ARRB2, TRIM22, HCK, ZSCAN30, TLR8,
TEX9, HNRNPA1P54, TMEM154, DYNAP, NCF1C, CXCR2, SIRPB1, ARHGAP26, PARP15, SMAP2, APOBEC3A, CYTH4, XAF1, CSF2RB, KYNU, PATE4, CAPS2, GPR137C, ABTB1, TLR1, OLA1P3, NIBAN1, LST1, DPY19L2P2, EFHC1,
ZNF37BP, TLR4, FAM47E, ZNF37A, SMCHD1, DOK3, APOL6, MIPOL1, RNF149, IL1RAP, PGBD2, ADAMTSL3, CYB5R5, EPPIN, ASPA, TNFRSF10C, ARHGAP28, THEMIS2, TTC34, NEDD4, ADGRE3, INO80C, IGSF6, NCF1, BST1,
NPAP1, INKA2, RILPL2, KCNK6, KCNE3, LRRC25, FCGR3B, RASEF, TOGARAM2, PCDHA4, PTAFR, VNN2, SULT1B1, FAM221A, MX2, KIAA1328, TIGD1, LRRK2, FAM157A, GLT1D1, SH3BP2, ZNF585B, WAS, KCNB1, ACOT11,
CSF3R, ODF2L, LHFPL5, ITGAX, ANKRD20A3P, LYST, CA5A, PLEKHM1P1, HLA-DQA1, ADGRG3, OR11A1, ANKRD20A19P, AKAP13, HELB, KIR3DX1, TMEM212, CYP46A1, FYB1, RASGRP4, ASB3, STEAP4, TMEM45A, DELEC1, MCTP2, CYB5R4,
CR1, CCDC169, WHAMMP3, TMEM182, ANKLE1, TET2, MXD1, SHISA9, USP15, VNN3P, SLFN12L, FFAR2, TTC7B, ZNF471, ASTN2, IGFL4, FPR1, HTN1, PSD4, SHC4, KIAA2012, SPATA6L, ZNF280D, POU2AF1, XRCC2,
GALR1, INTU, KCNV1, POTEC, ABCC9, ABCA9, WTIP, SLC22A25, BLOC1S6, SLC11A1, SFT2D2, REXO1L1P, LILRA5, CEACAM3, PCSK5, ARHGAP9, DENND3, MYLK3, TEX35, B4GALNT2, RASSF2, FGR, MROH7, SLC12A9, GRAMD4P3,
EYS, SLC14A2, LILRB3, SPTLC3, VPS13B, CCDC122, PROK2, ZNF445, PKD1L2, PPIAL4G, CPPED1, ANKRD36BP2, CTSS, IL17RA, ZBTB37, LILRA6, ZDHHC18, LILRA2, TPH2, EVI2B, AKR1B15, KCNE4, ZDHHC15, C5AR2, MCF2L2
